Organism: Homo sapiens
Source: miEAA, miRWalk GO mature

microRNAs (15):
- hsa-miR-320b
- hsa-miR-155-5p
- hsa-miR-335-5p
- hsa-miR-320a-3p
- hsa-miR-125a-5p
- hsa-miR-222-3p
- hsa-miR-30b-5p
- hsa-miR-375-3p
- hsa-miR-1-3p
- hsa-let-7e-5p
- hsa-miR-122-5p
- hsa-miR-484
- hsa-miR-128-3p
- hsa-miR-29b-3p
- hsa-miR-186-5p

microRNA set: GO0016338 calcium independent cell cell adhesion
